Organism: Homo sapiens
Source: Human Phenotype Ontology gene annotations

Genes with this phenotype in their diseases (242):
- A2ML1: otitis media (OMIM:166760)
- ACP5: Spondyloenchondrodysplasia with immune dysregulation (OMIM:607944)
- ADA: T-B-NK- severe combined immunodeficiency due to adenosine deaminase deficiency (ORPHA:277, frequent)
- ADA2: deficiency of adenosine deaminase 2 (OMIM:615688, 1/1)
- ADAT3: intellectual disability-strabismus syndrome (OMIM:615286); Intellectual disability-strabismus syndrome (ORPHA:363528, occasional)
- AGR2: respiratory infections, recurrent, and failure to thrive with or without diarrhea (OMIM:620233, 3/13)
- AIRE: autoimmune polyendocrine syndrome type 1 (OMIM:240300, 1/9)
- AMOTL1: craniofaciocardiohepatic syndrome (OMIM:621192, 2/2)
- ANAPC1: Rothmund-Thomson syndrome type 1 (OMIM:618625, 2/10)
- AP3B1: Hermansky-Pudlak syndrome 2 (OMIM:608233, 1/1)
- ARHGAP29: Cleft lip/palate (ORPHA:199306, frequent)
- ARHGEF38: Cleft lip/palate (ORPHA:199306, frequent)
- ATN1 (atrophin 1): congenital hypotonia, epilepsy, developmental delay, and digital anomalies (OMIM:618494)
- ATXN7L3: Harel-Tora neurodevelopmental syndrome (OMIM:621377, 1/1)
- BAP1: Kury-Isidor syndrome (OMIM:619762, 4/11)
- BCOR: microphthalmia, syndromic 1 (OMIM:309800)
- BLNK: agammaglobulinemia 4, autosomal recessive (OMIM:613502, 1/1)
- BMP4: Cleft lip/palate (ORPHA:199306, frequent)
- BPTF: 17q24.2 microdeletion syndrome (ORPHA:529962, frequent)
- BRWD1: Primary ciliary dyskinesia (ORPHA:244, frequent)
- BTK (Bruton tyrosine kinase): Bruton-type agammaglobulinemia (OMIM:300755, 23/41); isolated growth hormone deficiency type III (OMIM:307200, 2/4)
- C1QB: C1q Deficiency 2 (OMIM:620321, 1/3)
- CBLB: autoimmune disease, multisystem, infantile-onset, 3 (OMIM:620430, 1/3)
- CCDC39: Primary ciliary dyskinesia (ORPHA:244, frequent)
- CCDC40: Primary ciliary dyskinesia (ORPHA:244, frequent); primary ciliary dyskinesia 15 (OMIM:613808, 31/35)
- CCDC47: trichohepatoneurodevelopmental syndrome (OMIM:618268, 4/4)
- CCNO: Primary ciliary dyskinesia (ORPHA:244, frequent)
- CD19: immunodeficiency, common variable, 2 (OMIM:240500, 5/5); immunodeficiency, common variable, 3 (OMIM:613493, 4/4)
- CD28: immunodeficiency 123 with HPV-related verrucosis (OMIM:620901, 1/3)
- CD3D: immunodeficiency 19 (OMIM:615617)
- CD3E: immunodeficiency 18 (OMIM:615615, 1/1)
- CD3G: combined immunodeficiency due to CD3gamma deficiency (OMIM:615607, 2/2)
- CD4: immunodeficiency 79 (OMIM:619238, 1/1)
- CD40LG: hyper-IgM syndrome type 1 (OMIM:308230, 1/1)
- CD79A: agammaglobulinemia 3, autosomal recessive (OMIM:613501, 1/1)
- CD79B (CD79b molecule): agammaglobulinemia 6, autosomal recessive (OMIM:612692, 1/1)
- CDC42BPB: Chilton-Okur-Chung neurodevelopmental syndrome (OMIM:619841, 3/13)
- CDCA7: immunodeficiency-centromeric instability-facial anomalies syndrome 3 (OMIM:616910, 4/5)
- CDH1: Cleft lip/palate (ORPHA:199306, frequent)
- CEBPE: specific granule deficiency 1 (OMIM:245480, 1/1)
- CFAP221: Primary ciliary dyskinesia (ORPHA:244, frequent)
- CFAP298: Primary ciliary dyskinesia (ORPHA:244, frequent); primary ciliary dyskinesia 26 (OMIM:615500, 3/4)
- CFAP300: Primary ciliary dyskinesia (ORPHA:244, frequent)
- CFAP52: visceral heterotaxy 10 (OMIM:619607, 2/2)
- CFAP74: Primary ciliary dyskinesia (ORPHA:244, frequent)
- CFI: complement factor I deficiency (OMIM:610984, 1/3)
- CLXN: Primary ciliary dyskinesia (ORPHA:244, frequent)
- COBLL1: Cleft lip/palate (ORPHA:199306, frequent)
- COL11A1: Marshall syndrome (OMIM:154780, 4/9)
- COL2A1: Kniest dysplasia (OMIM:156550)
- CORO1A: severe combined immunodeficiency due to CORO1A deficiency (OMIM:615401, 1/1)
- CR2 (complement C3d receptor 2): immunodeficiency, common variable, 2 (OMIM:240500, 5/5)
- DAW1: Primary ciliary dyskinesia (ORPHA:244, frequent); ciliary dyskinesia, primary, 52 (OMIM:620570, 3/4)
- DDB1: White-Kernohan syndrome (OMIM:619426, 2/8)
- DHCR7: Smith-Lemli-Opitz syndrome (OMIM:270400)
- DLG1: Cleft lip/palate (ORPHA:199306, frequent)
- DLK1 (delta like non-canonical Notch ligand 1): Temple syndrome due to paternal 14q32.2 hypomethylation (ORPHA:254531, occasional); Temple syndrome due to maternal uniparental disomy of chromosome 14 (ORPHA:96184, occasional)
- DLX4: Cleft lip/palate (ORPHA:199306, frequent)
- DNAAF1: primary ciliary dyskinesia 13 (OMIM:613193, 3/5); Primary ciliary dyskinesia (ORPHA:244, frequent)
- DNAAF11: Primary ciliary dyskinesia (ORPHA:244, frequent); primary ciliary dyskinesia 19 (OMIM:614935, 3/6)
- DNAAF19 (dynein axonemal assembly factor 19): Primary ciliary dyskinesia (ORPHA:244, frequent); primary ciliary dyskinesia 17 (OMIM:614679, 1/11)
- DNAAF2: Primary ciliary dyskinesia (ORPHA:244, frequent)
- DNAAF3: Primary ciliary dyskinesia (ORPHA:244, frequent)
- DNAAF4: primary ciliary dyskinesia 25 (OMIM:615482, 9/12); Primary ciliary dyskinesia (ORPHA:244, frequent)
- DNAAF5: primary ciliary dyskinesia 18 (OMIM:614874, 1/9); Primary ciliary dyskinesia (ORPHA:244, frequent)
- DNAAF6: Primary ciliary dyskinesia (ORPHA:244, frequent)
- DNAH1 (dynein axonemal heavy chain 1): Primary ciliary dyskinesia (ORPHA:244, frequent)
- DNAH11: Primary ciliary dyskinesia (ORPHA:244, frequent); primary ciliary dyskinesia 7 (OMIM:611884, 2/2)
- DNAH5: Primary ciliary dyskinesia (ORPHA:244, frequent); primary ciliary dyskinesia 3 (OMIM:608644, 6/6)
- DNAH7: Primary ciliary dyskinesia (ORPHA:244, frequent)
- DNAH9: Primary ciliary dyskinesia (ORPHA:244, frequent)
- DNAI1: Primary ciliary dyskinesia (ORPHA:244, frequent)
- DNAI2: primary ciliary dyskinesia 9 (OMIM:612444, 6/6); Primary ciliary dyskinesia (ORPHA:244, frequent)
- DNAJB13: Primary ciliary dyskinesia (ORPHA:244, frequent)
- DNAL1: Primary ciliary dyskinesia (ORPHA:244, frequent)
- DOCK11: autoinflammatory disease, multisystem, with immune dysregulation, X-linked (OMIM:301109, 1/4)
- DOCK2: DOCK2 deficiency (OMIM:616433, 1/5)
- DOCK8: combined immunodeficiency due to DOCK8 deficiency (OMIM:243700, 10/11)
- DPF2 (double PHD fingers 2): Coffin-Siris syndrome 7 (OMIM:618027, 4/6)
- DPP9: hatipoglu immunodeficiency syndrome (OMIM:620331, 3/4)
- DRC1: primary ciliary dyskinesia 21 (OMIM:615294, 1/1); Primary ciliary dyskinesia (ORPHA:244, frequent)
- DRC2: Primary ciliary dyskinesia (ORPHA:244, frequent); primary ciliary dyskinesia 27 (OMIM:615504, 3/3)
- DRC4: Primary ciliary dyskinesia (ORPHA:244, frequent); primary ciliary dyskinesia 33 (OMIM:616726)
- DYRK1A (dual specificity tyrosine phosphorylation regulated kinase 1A): DYRK1A-related intellectual disability syndrome (OMIM:614104, 1/1)
- ELN: Williams-Beuren syndrome (OMIM:194050, frequent)
- EYA4: Sensorineural deafness with dilated cardiomyopathy (ORPHA:217622, very frequent)
- FBXO11: intellectual developmental disorder with dysmorphic facies and behavioral abnormalities (OMIM:618089, 3/20)
- FCGR3A: autosomal recessive primary immunodeficiency with defective spontaneous natural killer cell cytotoxicity (OMIM:615707, 1/1)
- FEM1B: neurodevelopmental disorder with behavioral, ear, and skeletal abnormalities (OMIM:621263, 1/1)
- FGFR3: severe achondroplasia-developmental delay-acanthosis nigricans syndrome (OMIM:616482, 1/4); achondroplasia (OMIM:100800); Muenke syndrome (OMIM:602849, 34/55)
- FLNA: Melnick-Needles syndrome (OMIM:309350)
- FLT3LG (fms related receptor tyrosine kinase 3 ligand): immunodeficiency 125 (OMIM:620926, 2/2)
- FOCAD: liver disease, severe congenital (OMIM:619991, 2/14)
- FOXJ1: Primary ciliary dyskinesia (ORPHA:244, frequent)
- FOXP1: FOXP1 Syndrome (ORPHA:391372, frequent)
- FZD2: autosomal dominant omodysplasia (OMIM:164745, 1/2)
- GAS2L2: ciliary dyskinesia, primary, 41 (OMIM:618449); Primary ciliary dyskinesia (ORPHA:244, frequent)
- GLRA2: intellectual developmental disorder, X-linked, syndromic, Pilorge type (OMIM:301076, 1/2)
- GNB2: neurodevelopmental disorder with hypotonia and dysmorphic facies (OMIM:619503, 1/12)
- GNPTAB: mucolipidosis type II (OMIM:252500); Mucolipidosis type III alpha/beta (ORPHA:423461, frequent)
- GNS (glucosamine (N-acetyl)-6-sulfatase): mucopolysaccharidosis type 3D (OMIM:252940, 1/3)
- GRHL3: Submucosal cleft palate (ORPHA:155878, occasional); Cleft velum (ORPHA:99772, occasional)
- GUSB: mucopolysaccharidosis type 7 (OMIM:253220, 13/25)
- H4C3 (H4 clustered histone 3): Tessadori-van Haaften neurodevelopmental syndrome 1 (OMIM:619758, 1/3)
- H4C5: Tessadori-Van Haaften neurodevelopmental syndrome 3 (OMIM:619950, 2/17)
- HEPHL1: pili torti-developmental delay-neurological abnormalities syndrome (OMIM:261990, 1/1)
- HYAL1: mucopolysaccharidosis type 9 (OMIM:601492, 1/1)
- HYDIN: Primary ciliary dyskinesia (ORPHA:244, frequent); primary ciliary dyskinesia 5 (OMIM:608647, 11/11)
- ICOS: immunodeficiency, common variable, 2 (OMIM:240500, 5/5); immunodeficiency, common variable, 1 (OMIM:607594)
- ICOSLG: immunodeficiency 119 (OMIM:620825, 1/1)
- IDS: mucopolysaccharidosis type 2 (OMIM:309900)
- IDUA: Hurler syndrome (OMIM:607014, 1/1)
- IGHG2: Recurrent infections associated with rare immunoglobulin isotypes deficiency (ORPHA:183675, occasional)
- IGHM: autosomal recessive agammaglobulinemia 1 (OMIM:601495, 2/7)
- IGKC: Recurrent infections associated with rare immunoglobulin isotypes deficiency (ORPHA:183675, occasional)
- IGLL1: agammaglobulinemia 2, autosomal recessive (OMIM:613500, 1/1)
- IKBKB: immunodeficiency 15a (OMIM:618204, 3/4)
- IKBKG: Hypohidrotic ectodermal dysplasia with immunodeficiency (ORPHA:98813, frequent)
- IKZF2: ICHAD syndrome (OMIM:621234, 1/1); immunodysregulation with variable immunodeficiency and autoimmunity (OMIM:621233, 1/1)
- IL17RA: immunodeficiency 51 (OMIM:613953, 1/1)
- IL21R (interleukin 21 receptor): cryptosporidiosis-chronic cholangitis-liver disease syndrome (OMIM:615207, 1/1)
- IL2RB: immunodeficiency 63 with lymphoproliferation and autoimmunity (OMIM:618495)
- IL6R: hyper-IgE recurrent infection syndrome 5, autosomal recessive (OMIM:618944)
- IL6ST: hyper-IgE recurrent infection syndrome 4, autosomal recessive (OMIM:618523, 1/1)
- IL7R: immunodeficiency 104 (OMIM:608971, 1/1)
- INSR: Donohue syndrome (OMIM:246200, 1/3)
- IRF4: immunodeficiency 131 (OMIM:621097, 2/2)
- IRF6 (interferon regulatory factor 6): Cleft lip/palate (ORPHA:199306, frequent)
- ITPR3: immunodeficiency 133 (OMIM:621254, 2/2)
- JAGN1: autosomal recessive severe congenital neutropenia due to JAGN1 deficiency (OMIM:616022)
- JAK3: T-B+ severe combined immunodeficiency due to JAK3 deficiency (OMIM:600802, 1/1)
- KAT6A: autosomal dominant intellectual disability-craniofacial anomalies-cardiac defects syndrome (OMIM:616268, 1/4)
- KDM6A (lysine demethylase 6A): Kabuki syndrome 2 (OMIM:300867, 2/5); Kabuki syndrome 1 (OMIM:147920, 14/21)
- KDM6B: neurodevelopmental disorder with coarse facies and mild distal skeletal abnormalities (OMIM:618505, 6/46)
- KIF15: 21q22.11q22.12 microdeletion syndrome (ORPHA:261323, occasional)
- KMT2A (lysine methyltransferase 2A): Wiedemann-Steiner syndrome (OMIM:605130, 1/5)
- KMT2D: Kabuki syndrome 1 (OMIM:147920, 14/21)
- KMT5B: intellectual developmental disorder, autosomal dominant 51 (OMIM:617788, 1/7)
- LBR: Pelger-Huet anomaly (OMIM:169400, 1/1)
- LIG1: immunodeficiency 96 (OMIM:619774, 1/1)
- LRBA: combined immunodeficiency due to LRBA deficiency (OMIM:614700, 3/10)
- LRRC56: Primary ciliary dyskinesia (ORPHA:244, frequent); ciliary dyskinesia, primary, 39 (OMIM:618254, 2/2)
- LRRC7: autosomal dominant intellectual developmental disorder 77 (OMIM:621415, 1/1)
- MAGT1: X-linked immunodeficiency with magnesium defect, Epstein-Barr virus infection and neoplasia (OMIM:300853, 2/2)
- MAP3K7: cardiospondylocarpofacial syndrome (OMIM:157800, 3/5)
- MAPK1: Noonan syndrome 13 (OMIM:619087, 2/7)
- MCIDAS: Primary ciliary dyskinesia (ORPHA:244, frequent)
- MEG3: Temple syndrome due to paternal 14q32.2 hypomethylation (ORPHA:254531, occasional); Temple syndrome due to maternal uniparental disomy of chromosome 14 (ORPHA:96184, occasional)
- MGP: Keutel syndrome (ORPHA:85202, frequent); Keutel syndrome (OMIM:245150, 12/16)
- MLXIPL: Williams-Beuren syndrome (OMIM:194050, frequent)
- MNS1: heterotaxy, visceral, 9, autosomal, with male infertility (OMIM:618948, 1/6)
- MSX1: Cleft lip/palate (ORPHA:199306, frequent)
- NAA10: microphthalmia, syndromic 1 (OMIM:309800); Ogden syndrome (OMIM:300855, 1/8)
- NBN: Nijmegen breakage syndrome (OMIM:251260, 2/11)
- NCKAP1L: immunodeficiency 72 with autoinflammation (OMIM:618982)
- NECTIN1: Cleft lip/palate (ORPHA:199306, frequent)
- NEK10: Primary ciliary dyskinesia (ORPHA:244, frequent)
- NFKB2: Deficiency in anterior pituitary function-variable immunodeficiency syndrome (ORPHA:293978, very frequent); immunodeficiency, common variable, 10 (OMIM:615577, 3/4)
- NFKBIA (NFKB inhibitor alpha): Hypohidrotic ectodermal dysplasia with immunodeficiency (ORPHA:98813, frequent)
- NME5: ciliary dyskinesia, primary, 48, without situs inversus (OMIM:620032, 1/1); Primary ciliary dyskinesia (ORPHA:244, frequent)
- NME8 (NME/NM23 family member 8): Primary ciliary dyskinesia (ORPHA:244, frequent)
- ODAD1: Primary ciliary dyskinesia (ORPHA:244, frequent); primary ciliary dyskinesia 20 (OMIM:615067, 15/16)
- ODAD2: Primary ciliary dyskinesia (ORPHA:244, frequent); primary ciliary dyskinesia 23 (OMIM:615451, 4/12)
- ODAD3: Primary ciliary dyskinesia (ORPHA:244, frequent); primary ciliary dyskinesia 30 (OMIM:616037, 2/5)
- ODAD4: Primary ciliary dyskinesia (ORPHA:244, frequent)
- OFD1: Primary ciliary dyskinesia (ORPHA:244, frequent)
- PAN2: developmental delay with variable cardiac and renal congenital anomalies and dysmorphic facies (OMIM:621384, 1/1)
- PCYT1A: spondylometaphyseal dysplasia-cone-rod dystrophy syndrome (OMIM:608940)
- PDCD1: autoimmune disease with susceptibility to mycobacterium tuberculosis (OMIM:621004, 1/1)
- PDGFRA: Cleft lip/palate (ORPHA:199306, frequent)
- PGM1: PGM1-congenital disorder of glycosylation (OMIM:614921, 1/11)
- PHIP: PHIP-related behavioral problems-intellectual disability-obesity-dysmorphic features syndrome (ORPHA:589905, occasional)
- PIK3CG: immunodeficiency 97 with autoinflammation (OMIM:619802, 1/1)
- PLCG2: familial cold autoinflammatory syndrome 3 (OMIM:614468, 6/21)
- POGZ: intellectual disability-microcephaly-strabismus-behavioral abnormalities syndrome (OMIM:616364, 13/21)
- POLR1A: acrofacial dysostosis Cincinnati type (OMIM:616462, 1/1)
- POLR3A: Wiedemann-Rautenstrauch syndrome (ORPHA:3455, frequent)
- PRKAR1B: Marbach-Schaaf neurodevelopmental syndrome (OMIM:619680, 1/6)
- PRKCD: autoimmune lymphoproliferative syndrome, type III caused by mutation in PRKCD (OMIM:615559, 1/1)
- PSMB8: proteasome-associated autoinflammatory syndrome 1 (OMIM:256040, 4/9)
- PSMD12: 17q24.2 microdeletion syndrome (ORPHA:529962, frequent); Stankiewicz-Isidor syndrome (OMIM:617516, 1/1)
- PTEN: macrocephaly-autism syndrome (OMIM:605309, 1/3)
- RAC1: intellectual developmental disorder, autosomal dominant 48 (OMIM:617751, 1/7); Microcephaly-corpus callosum and cerebellar vermis hypoplasia-facial dysmorphism-intellectual disability syndrome (ORPHA:500159, occasional)
- RAC2: immunodeficiency 73b with defective neutrophil chemotaxis and lymphopenia (OMIM:618986, 1/1)
- RAI1: Smith-Magenis syndrome (ORPHA:819, very frequent)
- RAP1B: thrombocytopenia 11 with multiple congenital anomalies and dysmorphic facies (OMIM:620654, 1/3)
- RELB: immunodeficiency 53 (OMIM:617585, 2/3)
- RFX5: MHC class II deficiency 3 (OMIM:620816, 2/4)
- RIC1 (RIC1 partner of RAB6A GEF complex): Cleft lip/palate (ORPHA:199306, frequent)
- RNF2: Luo-Schoch-Yamamoto syndrome (OMIM:619460, 1/2)
- RNU4-2: neurodevelopmental disorder with hypotonia, brain anomalies, distinctive facies, and absent language (OMIM:620851, 2/11)
- RNU4ATAC (RNA, U4atac small nuclear): Roifman syndrome (ORPHA:353298, frequent); Roifman syndrome (OMIM:616651)
- RPGR (retinitis pigmentosa GTPase regulator): Primary ciliary dyskinesia (ORPHA:244, frequent)
- RPL11: Diamond-Blackfan anemia 7 (OMIM:612562)
- RSPH1: primary ciliary dyskinesia 24 (OMIM:615481, 8/12); Primary ciliary dyskinesia (ORPHA:244, frequent)
- RSPH3: primary ciliary dyskinesia 32 (OMIM:616481, 5/5); Primary ciliary dyskinesia (ORPHA:244, frequent)
- RSPH4A: Primary ciliary dyskinesia (ORPHA:244, frequent)
- RSPH9: Primary ciliary dyskinesia (ORPHA:244, frequent)
- RTL1: Temple syndrome due to paternal 14q32.2 hypomethylation (ORPHA:254531, occasional); Temple syndrome due to maternal uniparental disomy of chromosome 14 (ORPHA:96184, occasional)
- SDCCAG8: Bardet-Biedl syndrome 16 (OMIM:615993)
- SEC61A1: severe congenital neutropenia 11 (OMIM:620674, 1/1); immunodeficiency, common variable, 15 (OMIM:620670, 6/11)
- SETD2: Luscan-Lumish syndrome (OMIM:616831)
- SH3KBP1: immunodeficiency 61 (OMIM:300310, 2/2)
- SLC35C1: leukocyte adhesion deficiency type II (OMIM:266265, 2/2); Leukocyte adhesion deficiency type II (ORPHA:99843, occasional)
- SLC37A4: congenital disorder of glycosylation, type IIw (OMIM:619525, 1/1)
- SMARCD2: specific granule deficiency 2 (OMIM:617475, 2/4)
- SMG9: NEURODEVELOPMENTAL DISORDER WITH INTENTION TREMOR, PYRAMIDAL SIGNS, DYSPRAXIA, AND OCULAR ANOMALIES (OMIM:619995, 3/5)
- SPAG1: Primary ciliary dyskinesia (ORPHA:244, frequent); primary ciliary dyskinesia 28 (OMIM:615505, 9/11)
- SPEF2: Primary ciliary dyskinesia (ORPHA:244, frequent)
- SPINK5: Netherton syndrome (OMIM:256500, 1/2)
- SRCAP: Floating-Harbor syndrome (OMIM:136140, 1/13)
- SRY: 45,X/46,XY mixed gonadal dysgenesis (ORPHA:1772, occasional)
- STIM1 (stromal interaction molecule 1): combined immunodeficiency due to STIM1 deficiency (OMIM:612783, 1/3)
- STK36 (serine/threonine kinase 36): Primary ciliary dyskinesia (ORPHA:244, frequent); ciliary dyskinesia, primary, 46 (OMIM:619436, 1/1)
- SYK: immunodeficiency 82 with systemic inflammation (OMIM:619381, 1/6)
- TAF4 (TATA-box binding protein associated factor 4): intellectual developmental disorder, autosomal dominant 73 (OMIM:620450, 1/1)
- TAOK1 (TAO kinase 1): developmental delay with or without intellectual impairment or behavioral abnormalities (OMIM:619575, 5/20)
- TBX1: DiGeorge syndrome (OMIM:188400, 27/78)
- TCF3 (transcription factor 3): agammaglobulinemia 8, autosomal dominant (OMIM:616941, 2/4)
- TFE3: intellectual developmental disorder, X-linked, syndromic, with pigmentary mosaicism and coarse facies (OMIM:301066, 2/2)
- THRB: Resistance to thyroid hormone due to a mutation in thyroid hormone receptor beta (ORPHA:566243, frequent)
- TLR8 (toll like receptor 8): immunodeficiency 98 with autoinflammation, X-linked (OMIM:301078, 2/6)
- TMCO1: craniofacial dysmorphism, skeletal anomalies, and impaired intellectual development 1 (OMIM:213980, 8/11)
- TNFRSF13B: immunodeficiency, common variable, 2 (OMIM:240500, 5/5)
- TNFRSF13C: immunodeficiency, common variable, 2 (OMIM:240500, 5/5)
- TNRC6B: global developmental delay with speech and behavioral abnormalities (OMIM:619243, 3/17)
- TOP2B: B-cell immunodeficiency, distal limb anomalies, and urogenital malformations (OMIM:609296, 1/1)
- TP63: Cleft lip/palate (ORPHA:199306, frequent); Rapp-Hodgkin syndrome (OMIM:129400)
- TPP2: Autoimmune hemolytic anemia-autoimmune thrombocytopenia-primary immunodeficiency syndrome due to TPP2 deficiency (ORPHA:444463, very frequent); immunodeficiency 78 with autoimmunity and developmental delay (OMIM:619220, 4/4)
- TRAC: TCR-alpha-beta-positive T-cell deficiency (OMIM:615387, 2/2)
- TRAF3: immunodeficiency 132B (OMIM:621096, 6/10)
- TTC12: Primary ciliary dyskinesia (ORPHA:244, frequent)
- UBB: Submucosal cleft palate (ORPHA:155878, occasional); Cleft velum (ORPHA:99772, occasional)
- UNC119: idiopathic CD4 lymphocytopenia (OMIM:615518, 1/3)
- USB1: poikiloderma with neutropenia (OMIM:604173, 4/6)
- WAS (WASP actin nucleation promoting factor): Wiskott-Aldrich syndrome (OMIM:301000, 84/166)
- WDR26: Intellectual disability-seizures-abnormal gait-facial dysmorphism syndrome (ORPHA:513456, occasional); Skraban-Deardorff syndrome (OMIM:617616, 4/10)
- WFDC2 (WAP four-disulfide core domain 2): bronchiectasis and nasal polyposis (OMIM:620984, 7/7)
- ZEB2: Mowat-Wilson syndrome (OMIM:235730, 34.6%); Mowat-Wilson syndrome due to a ZEB2 point mutation (ORPHA:261552, frequent); Mowat-Wilson syndrome due to monosomy 2q22 (ORPHA:261537, frequent)
- ZFPM2: diaphragmatic hernia 3 (OMIM:610187, 1/1)
- ZMYND10: Primary ciliary dyskinesia (ORPHA:244, frequent); primary ciliary dyskinesia 22 (OMIM:615444, 28/36)
- ZNF341: hyper-IgE recurrent infection syndrome 3, autosomal recessive (OMIM:618282, 4/11)

Genes in whose patients this phenotype was looked for and not seen (2):
- RFXAP (regulatory factor X associated protein): MHC class II deficiency 4 (OMIM:620817, 0/3)
- USP26 (ubiquitin specific peptidase 26): spermatogenic failure, X-linked, 6 (OMIM:301101, 0/2)

Phenotype: Recurrent otitis media
Increased susceptibility to otitis media, as manifested by recurrent episodes of otitis media.
Identifier: HP:0000403
Synonyms: Frequent otitis media; Multiple episodes of otitis media; Otitis media, recurrent; Recurrent episodes of otitis media; Recurrent middle ear infection; Susceptibility to otitis media
Parent terms: is a Otitis media; is a Recurrent infections
